diet induced thermogenesis
Mus musculus, Gene Ontology annotations

The process that results in increased metabolic rate in tissues of an organism. It is triggered by the detection of dietary excess. This process is achieved via signaling in the sympathetic nervous system.

Identifier: GO:0002024
Parent terms: is a adaptive thermogenesis; part of response to dietary excess
Aspect: biological process
Evidence codes: IDA direct assay; IEA electronic annotation; IGI genetic interaction; IMP mutant phenotype; ISO sequence orthology

Genes annotated directly (16):
- Adrb1 (adrenergic receptor, beta 1): acts upstream of or within, IGI with Adrb2 PMID:12161655; IGI with Adrb3 PMID:12161655
- Adrb2 (adrenergic receptor, beta 2): acts upstream of or within, IGI with Adrb1 PMID:12161655; IGI with Adrb3 PMID:12161655
- Adrb3 (adrenergic receptor, beta 3): acts upstream of or within, IGI with Adrb1 PMID:12161655; IGI with Adrb2 PMID:12161655
- Appl2 (adaptor protein, phosphotyrosine interaction, PH domain and leucine zipper containing 2): involved in, IMP PMID:29467283
- Bmp8b (bone morphogenetic protein 8b): involved in, IMP PMID:22579288
- Clic5 (chloride intracellular channel 5): acts upstream of or within, IMP PMID:20357015
- Gpr39 (G protein-coupled receptor 39): acts upstream of or within, IMP PMID:21784784
- Mc4r (melanocortin 4 receptor): involved in, ISO
- Oma1 (OMA1 zinc metallopeptidase): involved in, IMP PMID:22433842
- Pparg (peroxisome proliferator activated receptor gamma): acts upstream of or within, IMP PMID:24703703
- Sct (secretin): involved in, IDA PMID:30449620
- Sctr (secretin receptor): involved in, IDA PMID:30449620
- Sorl1 (sortilin-related receptor, LDLR class A repeats-containing): involved in, IMP PMID:26584636
- Trpv1 (transient receptor potential cation channel, subfamily V, member 1): acts upstream of or within, IMP PMID:12161756 | involved in, IEA
- Trpv4 (transient receptor potential cation channel, subfamily V, member 4): involved in, IMP PMID:23021218; IEA
- Ucp1 (uncoupling protein 1 (mitochondrial, proton carrier)): involved in, IMP PMID:19187776
